Organism: Homo sapiens
Source: Alliance of Genome Resources disease annotations
Evidence codes: IAGP association of genotype and phenotype

Associated genes (1):
- HLA-DQB1 (major histocompatibility complex, class II, DQ beta 1): implicated, IAGP PMID:18312480

Further genes annotated to more specific terms (8):
TLR2, LPIN2, RELA, CRP, IL1RN, TLR4, PSTPIP2, IL1R1

Disease: osteomyelitis
A bone inflammation disease that has material basis in infection located in bone or located in bone marrow.
Identifier: DOID:1019
Synonyms: osteomyelitides
Parent terms: is a bacterial infectious disease; is a fungal infectious disease; is a bone inflammation disease; is a Inflammation; is a Infectious Bone Diseases
Child terms with annotated genes: mastoiditis (4); chronic recurrent multifocal osteomyelitis (4)
